# Degeneration of the striatum

Organism: Homo sapiens
Source: Human Phenotype Ontology gene annotations

Genes with this phenotype in their diseases (14):
- HTT (huntingtin): Huntington disease (ORPHA:399, occasional)
- SLC2A3 (solute carrier family 2 member 3): Huntington disease (ORPHA:399, occasional)
- ATXN3 (ataxin 3): Machado-Joseph disease type 1 (ORPHA:276238, frequent); Machado-Joseph disease type 3 (ORPHA:276244, frequent); Machado-Joseph disease type 2 (ORPHA:276241, frequent)
- RNASEH2C (ribonuclease H2 subunit C): Aicardi-Goutières syndrome (ORPHA:51, very rare)
- RNU7-1 (RNA, U7 small nuclear 1): Aicardi-Goutières syndrome (ORPHA:51, very rare)
- IFIH1 (interferon induced with helicase C domain 1): Aicardi-Goutières syndrome (ORPHA:51, very rare)
- TREX1 (three prime repair exonuclease 1): Aicardi-Goutières syndrome (ORPHA:51, very rare)
- PDE8B (phosphodiesterase 8B): autosomal dominant striatal neurodegeneration type 1 (OMIM:609161, 1/1)
- LSM11 (LSM11, U7 small nuclear RNA associated): Aicardi-Goutières syndrome (ORPHA:51, very rare)
- RNASEH2A (ribonuclease H2 subunit A): Aicardi-Goutières syndrome (ORPHA:51, very rare)
- RNASEH2B (ribonuclease H2 subunit B): Aicardi-Goutières syndrome (ORPHA:51, very rare)
- SERAC1 (serine active site containing 1): MEGDEL syndrome (ORPHA:352328, frequent)
- ADAR (adenosine deaminase RNA specific): Aicardi-Goutières syndrome (ORPHA:51, very rare)
- SAMHD1 (SAM and HD domain containing deoxynucleoside triphosphate triphosphohydrolase 1): Aicardi-Goutières syndrome (ORPHA:51, very rare)

Identifier: HP:0040140
Parent terms: is a Neurodegeneration; is a Abnormal corpus striatum morphology
